# CEBPB (CCAAT enhancer binding protein beta)

Organism: Homo sapiens
Source: ChEA3 tissue library, liver
Content: genes co-expressed with the factor in samples of this tissue

Co-expressed genes (300):
SPI1, KLF2, C5AR1, IRS2, MMP25, PRRT4, ELANE, SLC38A9, MMP9, MLNR, DEFA1B, AZU1, OSM, OTUD1, CEBPE, LTF, HK3, PRTN3, CTSG, IGHV3-72, SLC11A1, CA1, DEFA3, GPR84, PGLYRP1,
WAS, DEFA1, CH17-60O17.7, OSCAR, RETN, EGR4, OR2B11, FBXL14, NCF1B, IGHJ3P, MTCYBP22, IGHV3-54, MPO, RP11-192H23.4, RP11-1166P10.8, FMNL1, NCF1, NLRP3, IGHA2, DEFA4, DOK3, IL1B, IGHG2, MMP8, RP11-229P13.27,
TNK2, CFAP144P2, LLNLF-173C4.2, IGHV3-7, PRAM1, IL1R2, F8A2, BPI, FOSB, PLK3, C15orf40, GPR132, RAB44, IGHV3-71, CD83, APOBR, LMTK1, IGHV3-25, NTNG2, LILRB2, IGHJ2P, NFAM1, TAMALIN, IGHV3OR16-9, RP1-85D24.3,
EGR1, CEACAM4, NR4A1, ELL, TLNRD1, LILRB3, IGLV3-6, MAP1S, GMIP, IGHJ3, IGHJ1, SH2B2, RELT, MIDN, ZC3H12A, IGHV3-76, SLC15A3, FCAR, ITGAX, IGHV3-35, FUT7, FPR2, NCF1C, ARHGAP4, ITGAM,
CCL3L3, IGHA1, CSF3R, CTB-14A14.1, IGHV3-23, GPR15, TNFAIP3, JUND, IGLV8-61, RIN3, RP1-229K20.5, IGHV2OR16-5, IGHV3OR16-16, AC010184.1, ARRB2, FPR1, HCK, JUN, KLF4, MXD1, IGHV3-47, FBRSL1, FOLR3, TNF, IGHJ2,
IGLV7-43, AP5B1, SEMA6B, LRRC25, FRAT1, IGHV4-4, PLEKHO2, RASGRP4, IGHM, MS4A3, ATG2A, AC018755.18, FAM157A, RP11-398A8.2, HLA-DPA2, MEFV, NCF4, IGHV3-38, CCDC88B, SBNO2, TICAM1, IGHV3-19, IGHV3-60, IGHV3-6, IGLV10-54,
MAFB, BAG3, GPR27, MEF2B, RGS19, IGKV7-3, AGAP2, MGAT1, IGHD3-22, PER1, IGHEP1, SERPINB10, IGHJ4, TNFRSF1B, IGHV5-51, FGD2, PIM3, CLEC4E, ZYX, ZCCHC13, RP11-644F5.17, HBD, SLC43A2, IGHV1-45, ZNF628,
HSPA7, SOCS3, IER5, RP11-326K13.2, CXCR1, RARA, CEND1P1, TREM1, JUNB, DYNLT4, ADGRG3, C10orf55, MMP19, CFP, SF3A2, IL17RA, OR1I1, TRIM77BP, ICAM3, MARK2P14, IER2, RP11-361F19.1, CH17-212P11.4, IGHV3-75, CH17-224D4.2,
RGL4, IGHV3OR16-13, CD177, RP11-12A2.1, ALOX5, LL22NC03-88E1.18, ZNF865, ATP2A3, KLHL21, SEMA4A, IGHV3-41, UBALD1, AC005040.3, ZNF877P, THBD, CEACAM8, CSF2RB, IGHV3-66, OGFR, RP5-892F13.2, UBALD2, RP5-1125M8.3, B3GNT8, SLC4A1APP2, ZFPM1,
EIF4A3P1, ACOD1, CLASRP, IGHV3-52, IL10, DYSF, PLAUR, CCL3L1, FRAT2, PADI2, DEDD2, IGHJ5, BCL3, NINJ1, DEFT1P, ZBTB7A, IGKV1-22, CEBPD, SAP25, TRPM2, IGKV2-38, PFKFB3, STX11, IGLJ3, CYTH4,
BICRA, IGHV3-15, RFX1, JAK3, CD163, IGHV3-74, SOCS1, ABTB1, FBRS, ADORA2A, CLEC5A, CTD-2135J3.4, NCF2, AC103563.5, LINGO3, CCRL2, ARC, MAP3K10, NLRP6, KRTAP17-1, MTND1P18, MED26, ZDHHC19, SHKBP1, AC008984.5,
NLRP12, GFRA2, FCHO1, ARHGEF1, PLCB2, AC136616.2, RNASE2, RP11-65B23.3, PNPLA1, SOX18, MYO1F, EHD1, RP11-815I9.3, KLF16, IGHV3-62, FCN1, IGHVII-22-1, CORO7, RP11-476J6.1, RHOB, NFKBID, USP17L13, C1QC, PEAK3, NPEPL1
